Gene set: KALS1
Species: Homo sapiens
Database: Harmonizome dataset CCLE Cell Line Gene Expression Profiles
Set type: cell line
Association: gene-cell line associations by differential expression of gene across cell lines
Measurement: gene expression by microarray

High expression (163):
ELSPBP1, PCGEM1, TTC28, ACTG2, ZCWPW2, USP9X, PCDHB16, CDKN2B-AS1, FAM13B, CNN1, DIRC3, ZXDA, CFAP58, PCLO, GRIA3, CSMD2, PRICKLE1, CLEC1A, MSTN, IFI6, RIGI, TMEM178A, RTL3, C5orf46, KIF20A,
C19orf18, RRAGB, COL5A1, TMEM31, PLA2G4C, RARB, EPYC, ISG15, GARIN1B, EDIL3, LRCH2, TIAM2, LOC100379224, PGRMC1, DGCR8, CELA1, MEGF6, KCNMB1, LOC100128993, ATP6V1G3, MYL1, CXCL11, GBP1, KERA, NEDD1,
C1orf94, TPM1, IFNA5, PRDX4, NYAP2, RSAD2, GFRA1, ATP6AP2, NPPB, SYTL5, MCTS1, DMD, IER5L, HOXC13, SLC25A14, P3H1, CYP2C8, CCDC107, RAB12, POU3F2, GOPC, CSRP1, DDX17, TENM2, CLUL1,
LAMP2, MAGED1, ELL2, CXCL9, CA3, ARF4, PDCD1LG2, LOC151760, FLT1, IFIT1, ATG5, PLP2, RNF11, CXCL10, LINC02915, SPDL1, LINC01551, SPATA9, ARPC5, UBE2L3, ZXDB, HCCS, HERC6, NDN, BMP1,
DOCK3, RNF217-AS1, SPOCD1, DACT1, ZNF23, CCL5, CDKN2A, IFI44, CDKN2B, DYNLT1, UBE2A, GNRH1, KRABD4, GARIN2, TLE4, ACTA2, ULBP2, GNMT, ZNF521, IFI44L, CHST8, TGFB2, DNAJC25, SIX5, IFIT3,
ZNF528, DIO2, SRF, MX2, ACOT9, LRRC17, OASL, CCNB1, LOC646903, LUZP1, PCDHB17P, PGK1, CDH8, GUCA1C, NTRK3, ACTL9, STX12, C1QL1, ZNF883, ZSCAN1, FRMPD4, VWA1, ZNF503, SAMHD1, FOXG1,
MMP12, JPH2, VAMP3, FN3K, PCDHB10, GBP1P1, NXT2, SNTB2, KCNIP1, LINC01561, BBX, OAS3, EMCN

Low expression (295):
PPP1R35, FAAP100, AQP9, FLJ16779, PHKA1-AS1, TBC1D14, DDX4, CAD, SEC14L5, NEURL4, SDR9C7, MRPL49, POLR2F, TEX30, GRM5, ADAM7, ATP1A1-AS1, THOC5, CASS4, MAP4K2, FOXN1, MORC2, TRAV25, AP1B1, TRAF3IP3,
NEUROG3, WDR24, HMGXB4, NIPSNAP1, GAS8-AS1, HRH2, SERPINA10, TEX13A, HSF5, CLDN6, LRRC25, CCDC117, AARSD1, PPM1G, CIAO1, CUL9, SPAG11B, FKBP6, OR10A3, BCS1L, MRPS7, PREPL, AUP1, DRG1, KRTAP1-3,
SWT1, LOC100506107, ADRA1A, F11, WNK4, UQCR10, RBX1, SAGE1, CPXM1, ZBTB16, LOC643733, GYS2, NAT10, HEATR5B, PEX16, FOXK2, POMC, LMX1B, SFXN4, EIF4ENIF1, KRABD2, GEMIN6, GSC2, SYCN, FGG,
LOC100294362, TRMT112, COASY, SH3TC1, MRPS5, SEMA4D, MSLN, PLEKHG5, CKMT2, MAP2K7, SSTR5, PCP4L1, INTS2, TRAV12-2, LOC286178, AP1G2, SMARCD2, AKAP14, ZNF142, METTL8, MTMR3, SNX17, CES1P1, LOC100506718, GAL3ST1,
ESRRA, RRN3P2, MADCAM1, TMEM223, TEFM, DEFB119, SPCS2, IL10, MC3R, VANGL1, BTBD17, IRAK3, DRC10, ZNHIT2, PPAN, SLC25A22, TMEM92, COQ8B, HEPACAM2, RNF149, RAB3D, PADI4, MAGEC3, MRPL12, GKN2,
C8orf82, MRPL44, LOC339666, SNAI3, GNAT1, DPH6, FCER1A, DGAT1, DIS3L2, CACNG2, METTL23, OSGEPL1, GRK2, STK16, PATZ1, GSR, RTN4RL1, ATIC, DRD3, RHO, KIF25-AS1, RECQL5, MTMR4, SLC29A1, HMBS,
FBXO36, H4C2, LIG3, ARAP1, FCRL1, COIL, AFTPH, ZNRD2, TTC9C, POLR1A, CTR9, GJA8, INSM2, ORC2, IL3, BTBD16, GTPBP1, MRPL10, TSPEAR-AS2, KLC2, PRDX5, MLX, MTX2, MROH2A, DDC,
FOXC2, ZNF295-AS1, PRM1, CER1, ANKRD30A, SCRIB, SMPD2, SH2D2A, EIF2B4, UTP18, NEB, GCGR, NPY4R, WDR12, CRYBB3, FOXN2, KIR3DL2, CBARP, CIMAP1D, PHRF1, SIRPB1, STAMBP, SSB, ADTRP, ACSM3,
SPESP1, GSDMC, NTHL1, SRP68, CAPN14, GADD45G, NUDT22, FOXB1, PRSS1, SNHG8, KCNQ1OT1, MRPL27, CDC50B, SNORD104, TRAV36DV7, APOF, LINC01618, NLE1, PES1, PUM2, SEZ6, TRIM65, PGAP2, CES3, NIF3L1,
SCT, POLG2, C14orf93, CLNS1A, DVL2, XIRP2, WDR83, FAM110D, LINC00458, DDRGK1, IMP4, MRPL53, NDUFAF7, IQCF4P, FAM222B, THADA, TLCD1, SLC5A9, HSD17B8, ALKBH8, TGM6, ARMC12, OGFOD2, CLPB, NDUFV1,
EIPR1, KRT20, ZMAT5, LIAS, TMEM177, RCCD1, PIDD1, C11orf16, LINC00261, MUC16, ZNF503-AS1, FLJ25758, DBH-AS1, PAX7, NOL10, FRS3, ADAM1A, NFATC2, CPAMD8, NELFA, TRAM1L1, TMPRSS15, CPNE5, SLAMF7, PAFAH1B2,
SPATA16, ARHGAP9, MYOM3, RNF214, UTF1, OR5E1P, OXLD1, CRHR1, SPATA12, SNPH, DDB1, MTMR8, ENTPD6, ECSCR, MEN1, CFAP57, FASTKD2, PAPOLG, OR2J3, ICAM5
